Cell type: Artery cell, Artery
Species: Homo sapiens
Database: CellMarker 2.0
Cell Ontology: CL:1001045
Papers: Capillary cell-type specialization in the alveolus. Nature 2020 (PMID 33057196) | Single-cell transcriptomics reveals the landscape of intra-tumoral heterogeneity and transcriptional activities of ECs in CC. Molecular therapy. Nucleic acids 2021 (PMID 33996252)
Tissue: Artery
Condition: normal

Marker genes (5):
- IGFBP3 (insulin like growth factor binding protein 3): experiment (PMID 33996252)
- ARL15 (ARF like GTPase 15): experiment (PMID 33996252)
- ELN (elastin): experiment (PMID 33996252)
- EGR1 (early growth response 1): experiment (PMID 33996252)
- GJA5 (gap junction protein alpha 5): experiment (PMID 33057196)
